Disease: nemaline myopathy 5A
Species: Xenopus tropicalis
Database: Alliance of Genome Resources disease annotations
Description: A nemaline myopathy that has material basis in autosomal recessive inheritance of a homozygous mutation in the TNNT1 gene on chromosome 19q13, with infantile onset.
Identifier: DOID:0110936
Synonyms: Amish nemaline myopathy; ANM; NEM5; nemaline myopathy 5, Amish type; nemaline myopathy, Amish type; nemaline myopathy, caused by mutation in the troponin t1 gene
Parent terms: is a autosomal recessive disease; is a nemaline myopathy 5
Evidence codes: IEA electronic annotation

Associated genes (1):
- tnnt1 (troponin T1, slow skeletal type): implicated via orthology, IEA based on TNNT1 (Hsa), Tnnt1 (Mmu)
